GO term: mannosyltransferase activity
Species: Schizosaccharomyces pombe
Database: Gene Ontology annotations
Description: Catalysis of the transfer of a mannosyl group to an acceptor molecule, typically another carbohydrate or a lipid.
Identifier: GO:0000030
Parent terms: is a hexosyltransferase activity
Child terms with annotated genes: alpha-1,6-mannosyltransferase activity (7); alpha-1,2-mannosyltransferase activity (10); alpha-1,3-mannosyltransferase activity (2); dolichyl-phosphate-mannose-protein mannosyltransferase activity (3); GPI mannosyltransferase activity (2); dolichyl-phosphate beta-D-mannosyltransferase activity (1); beta-1,4-mannosyltransferase activity (1); alpha-1,4-mannosyltransferase activity (1); inositol phosphorylceramide mannosyltransferase activity (1); GlcNAc(2)-PP-Dol mannosyltransferase activity (6)
Aspect: molecular function
Evidence codes: IBA biological aspect of ancestor; IEA electronic annotation; IMP mutant phenotype

Genes annotated directly (4):
- alg1 (mannosyltransferase complex subunit Alg1): enables, IEA; IBA
- anp1 (mannan polymerase I complex subunit Anp1): enables, IMP (part of protein N-linked glycosylation) PMID:32650974
- mnn9 (mannan polymerase complex subunit Mnn9): enables, IMP (part of protein N-linked glycosylation) PMID:32650974
- och1 (Golgi alpha-1,6-mannosyltransferase Och1): enables, IMP PMID:32650974

Genes annotated directly: enables, IBA (5):
gpi14 imt1 imt2 imt3 pvg2

Genes annotated directly: enables, IEA (10):
alg3, ogm1, ogm2, ogm4, omh1, omh2, omh3, omh4, omh5, omh6

Further genes annotated to more specific terms (9):
- alg2 (mannosyltransferase complex subunit Alg2)
- dpm1 (dolichyl-phosphate beta-D-mannosyltransferase catalytic subunit Dpm1)
- alg11 (GDP-Man:Man3GlcNAc2-PP-Dol alpha-1,2-mannosyltransferase Alg11)
- gpi18 (dolichyl-phosphate-mannose--glycolipid alpha-mannosyltransferase PIGV)
- alg12 (dolichyl-P-Man:Man(7)GlcNAc(2)-PP-dolichyl-alpha-1,6-mannosyltransferase)
- gpi10 (pig-B family GPI synthesis protein)
- alg9 (mannosyltransferase complex subunit Alg9)
- gmh4 (alpha-1,2-galactosyltransferase Gmh4)
- smp3 (alpha-1,2-mannosyltransferase)
